# NADP+ catabolic process

Organism: Caenorhabditis elegans
Source: Gene Ontology annotations
Aspect: biological process
Evidence codes: IBA biological aspect of ancestor

The chemical reactions and pathways resulting in the breakdown of nicotinamide adenine dinucleotide phosphate (NADP+), a coenzyme that interconverts with its reduced form, NADPH, in many redox and biosynthetic reactions.

Genes annotated directly (1):
- ndx-9 (NAD(+) diphosphatase;NAD-capped RNA hydrolase ndx-9): involved in, IBA

Identifier: GO:0006742
Synonyms: NADP (oxidized) catabolic process; NADP (oxidized) catabolism; NADP (reduced) catabolic process; NADP (reduced) catabolism; NADP breakdown; NADP catabolic process
Parent terms: is a purine nucleotide catabolic process; is a NADP+ metabolic process; is a pyridine nucleotide catabolic process
